# Psychosis, Brief Reactive

Organism: Homo sapiens
Source: DisGeNET, all sources
Class: Mental or Behavioral Dysfunction

Score 0.3 or more (14):
- AVP (arginine vasopressin)
- BDNF (brain derived neurotrophic factor)
- DRD5 (dopamine receptor D5)
- GRIN1 (glutamate ionotropic receptor NMDA type subunit 1)
- NR3C1 (nuclear receptor subfamily 3 group C member 1)
- HTR1B (5-hydroxytryptamine receptor 1B)
- HTR2A (5-hydroxytryptamine receptor 2A)
- NTRK1 (neurotrophic receptor tyrosine kinase 1)
- PVALB (parvalbumin)
- SNAP25 (synaptosome associated protein 25)
- SELENBP1 (selenium binding protein 1)
- RBM12 (RNA binding motif protein 12)
- CPLX2 (complexin 2)
- CPLX1 (complexin 1)

UMLS: C0033958
